Obsessive-Compulsive Disorder
Homo sapiens, Comparative Toxicogenomics Database

Identifier: MESH:D009771

Marker or mechanism genes (6):
- CCKBR (cholecystokinin B receptor): PMID 8878350
- SLITRK5 (SLIT and NTRK like family member 5): PMID 20418887
- HTR2A (5-hydroxytryptamine receptor 2A): PMID 19644229
- HTR1D (5-hydroxytryptamine receptor 1D): PMID 10621951
- SLC6A4 (solute carrier family 6 member 4): PMID 18197083
- HOXB8 (homeobox B8): PMID 11779477
